Relations of Homo sapiens PDXP in curated interaction databases, through Pathway Commons

PDXP interacts with ARRB1 (BioGRID) [PMID 17500066]; CCNF (BioGRID) [PMID 33729478]; CENPM (BioGRID) [PMID 33961781]; CFTR (IntAct) [PMID 36012204]; FSD1 (BioGRID) [PMID 33961781]; HNF4A (BIND) [PMID 14988562]; LMBR1L (BioGRID) [PMID 31073040]; LRRK2 (IntAct) [PMID 31046837]; MAPT (IntAct) [PMID 35063084]; MED23 (BioGRID) [PMID 22939629]; MOV10 (BioGRID) [PMID 22658674]; MPL (BioGRID) [PMID 33961781]; NDUFAF5 (BioGRID) [PMID 33961781]; NFYA (BioGRID) [PMID 33961781]; NTRK1 (BioGRID) [PMID 25921289]; NXF1 (BioGRID) [PMID 22658674]; PLA2G7 (BioGRID) [PMID 33961781]; PLEKHA4 (BioGRID) [PMID 31091453]; PRELID1 (BioGRID) [PMID 33961781]; PRKN (BioGRID) [PMID 35256949]; PRNP (IntAct/BioGRID) [PMID 29791485]; RDH12 (BioGRID) [PMID 33961781]; RNF11 (BioGRID) [PMID 31985874]; SLC25A32 (BioGRID) [PMID 33961781]; STK11 (IntAct/BioGRID) [PMID 25640309].
PDXP interacts with TRIM28 (BioGRID) [PMID 29955894]; TRIM67 (BioGRID) [PMID 36215168]; VCP (BioGRID) [PMID 29540532]; WEE2-AS1 (BioGRID) [PMID 36168628]; ZDHHC16 (BioGRID) [PMID 33961781].